Pathway: Gluconeogenesis
Species: Mus musculus
Database: PathWhiz, Enrichment Map gene sets
Identifier: PW064594
Note: members projected from human orthologs

Genes (18):
Pck2, Pank4, Cad, Gapdhs, Slc25a18, Gpi1, Galm, Aldob, Pgam1, Fbp2, Mdh2, Mpc1, Eno1b, Hk1, Slc2a13, Tpi1, G6pc3, Bpgm
